Organism: Canis lupus familiaris
Source: Gene Ontology annotations
Aspect: molecular function
Evidence codes: IBA biological aspect of ancestor; IEA electronic annotation

Genes annotated directly (2):
- SLC16A5 (solute carrier family 16 member 5): enables, IEA; IBA
- SLC16A8 (solute carrier family 16 member 8): enables, IEA; IBA

Genes annotated directly: enables, IBA; IEA (5):
- SLC16A6 (solute carrier family 16 member 6)
- SLC16A4 (solute carrier family 16 member 4)
- SLC16A13 (solute carrier family 16 member 13)
- SLC16A14 (solute carrier family 16 member 14)
- SLC16A9 (solute carrier family 16 member 9)

Genes annotated directly: enables, IEA (7):
LOC100686848, LOC119866851, SLC16A11, SLC16A3, SLC16A7, SLC6A11, SLC6A12

Further genes annotated to more specific terms (20):
- SLC27A5 (solute carrier family 27 member 5)
- TSPO2 (translocator protein 2)
- SLC27A1 (solute carrier family 27 member 1)
- SLC27A6 (solute carrier family 27 member 6)
- ABCD1 (ATP binding cassette subfamily D member 1)
- SLC17A5 (solute carrier family 17 member 5)
- SLC27A2 (solute carrier family 27 member 2)
- MFSD2A (MFSD2 lysolipid transporter A, lysophospholipid)
- ABCD3 (ATP binding cassette subfamily D member 3)
- ABCD2 (ATP binding cassette subfamily D member 2)
- SLC25A35 (solute carrier family 25 member 35)
- SLC27A4 (solute carrier family 27 member 4)
- SLC22A13 (solute carrier family 22 member 13)
- SLC5A8 (solute carrier family 5 member 8)
- LOC119869278 (lysosomal cobalamin transporter ABCD4)
- UCP2 (uncoupling protein 2)
- CD36 (CD36 molecule)
- ABCD4 (ATP binding cassette subfamily D member 4)
- SLC6A8 (solute carrier family 6 member 8)
- SLC5A12 (solute carrier family 5 member 12)

GO term: monocarboxylic acid transmembrane transporter activity
Enables the transfer of monocarboxylic acids from one side of a membrane to the other. A monocarboxylic acid is an organic acid with one COOH group.
Identifier: GO:0008028
Parent terms: is a carboxylic acid transmembrane transporter activity
Child terms with annotated genes: creatine transmembrane transporter activity (2); lactate transmembrane transporter activity (6); uronic acid transmembrane transporter activity (1); fatty acid transmembrane transporter activity (14); pyruvate transmembrane transporter activity (2); phosphoenolpyruvate transmembrane transporter activity (1); nicotinate transmembrane transporter activity (2); monocarboxylate:sodium symporter activity (2); 5-aminolevulinic acid transmembrane transporter activity (1)
